GO term: protein-lipid complex
Species: Drosophila melanogaster
Database: Gene Ontology annotations
Description: A macromolecular complex containing separate protein and lipid molecules. Separate in this context means not covalently bound to each other.
Identifier: GO:0032994
Parent terms: is a protein-containing complex
Aspect: cellular component
Evidence codes: IDA direct assay

Genes annotated directly (1):
- Lsd-1 (Lipid storage droplet-1): part of, IDA PMID:18342616
